urea metabolic process
Schizosaccharomyces pombe, Gene Ontology annotations

The chemical reactions and pathways involving urea, the water soluble compound O=C-(NH2)2.

Identifier: GO:0019627
Synonyms: urea metabolism
Parent terms: is a small molecule metabolic process; is a nitrogen cycle metabolic process
Child terms with annotated genes: urea cycle (8); urea catabolic process (2)
Aspect: biological process
Evidence codes: IBA biological aspect of ancestor; IC inferred by curator; IEA electronic annotation; IGI genetic interaction

Genes annotated directly (8):
- dal1 (ureidoglycolate hydrolase): involved in, IC
- SPOM_SPAC11D3.09 (agmatinase): involved in, IC; IEA
- SPOM_SPAPB24D3.03 (agmatinase): involved in, IC; IEA
- SPOM_SPBC8E4.03 (agmatinase 2): involved in, IC; IEA
- ure4 (urease accessory protein UreD): involved in, IGI with ure4 PMID:26037463; IBA
- ure6 (urease accessory protein ure6): involved in, IGI with ure4 PMID:26037463; IBA
- ure7 (urease accessory protein UREG): involved in, IGI with ure4 PMID:26037463; IBA
- uro1 (uricase): involved in, IC

Further genes annotated to more specific terms (9):
car1 arg41 aru1 ure2 ort1 arg12 arg3 arg7 arg1
